determination of left/right asymmetry in lateral mesoderm
Macaca mulatta, Gene Ontology annotations

The establishment of the lateral mesoderm with respect to the left and right halves.

Identifier: GO:0003140
Parent terms: is a determination of left/right symmetry; part of lateral mesoderm development
Aspect: biological process
Evidence codes: IEA electronic annotation

Genes annotated directly: involved in, IEA (5):
- SMAD2 (SMAD family member 2)
- SMO (smoothened, frizzled class receptor)
- CITED2 (Cbp/p300 interacting transactivator with Glu/Asp rich carboxy-terminal domain 2)
- SHH (sonic hedgehog signaling molecule)
- NODAL (nodal growth differentiation factor)
